# HMEL

Organism: Homo sapiens
Source: Harmonizome dataset CCLE Cell Line Gene CNV Profiles
Set type: cell line
Association: gene-cell line associations by copy number variation of gene across cell lines
Measurement: copy number variation by microarray

cell line derived from breast (Cancer Cell Line Encyclopedia)

High copy number (10):
ACOT2, GBA1, GBA1LP, KANK3, RPS28, NDUFA7, FRG2B, RMND5A, RNF103-CHMP3, CD320

Low copy number (27):
PRKCG, IRAG1-AS1, SLC7A13, PSMB9, ADAMTS9-AS2, TAP1, ADAMTS20, FAM225A, MIR548A2, IRAG1, GRIN2B, GRXCR1, PLA2G6, LINC01558, ANK2, FAM225B, GNG7, PTPRK, IMPA2, WNT5B, CHLSN, SHF, SNRPN, CNTN6, CNTNAP2,
TGFBR3, KCTD8
